Organism: Homo sapiens
Source: Rat Genome Database Pathway Ontology annotations
Evidence codes: IEA electronic annotation; IMP mutant phenotype; TAS traceable author statement

Genes annotated directly (2):
- BLM (BLM RecQ like helicase): TAS PMID:10825162
- TREX1 (three prime repair exonuclease 1): IMP PMID:11721054

Genes annotated directly: IEA from KEGG (36):
- DNA2
- FEN1 (flap structure-specific endonuclease 1)
- LIG1 (DNA ligase 1)
- MCM2 (minichromosome maintenance complex component 2)
- MCM3 (minichromosome maintenance complex component 3)
- MCM4 (minichromosome maintenance complex component 4)
- MCM5 (minichromosome maintenance complex component 5)
- MCM6 (minichromosome maintenance complex component 6)
- MCM7 (minichromosome maintenance complex component 7)
- PCNA (proliferating cell nuclear antigen)
- POLA1 (DNA polymerase alpha 1, catalytic subunit)
- POLA2 (DNA polymerase alpha 2, accessory subunit)
- POLD1 (DNA polymerase delta 1, catalytic subunit)
- POLD2 (DNA polymerase delta 2, accessory subunit)
- POLD3 (DNA polymerase delta 3, accessory subunit)
- POLD4 (DNA polymerase delta 4, accessory subunit)
- POLE (DNA polymerase epsilon, catalytic subunit)
- POLE2 (DNA polymerase epsilon 2, accessory subunit)
- POLE3 (DNA polymerase epsilon 3, accessory subunit)
- POLE4 (DNA polymerase epsilon 4, accessory subunit)
- PRIM1 (DNA primase subunit 1)
- PRIM2 (DNA primase subunit 2)
- RFC1
- RFC2
- RFC3
- RFC4
- RFC5
- RNASEH1 (ribonuclease H1)
- RNASEH2A (ribonuclease H2 subunit A)
- RNASEH2B (ribonuclease H2 subunit B)
- RNASEH2C (ribonuclease H2 subunit C)
- RPA1
- RPA2
- RPA3
- RPA4
- SSBP1 (single stranded DNA binding protein 1)

Pathway: DNA replication pathway
Identifier: PW:0000098
Parent terms: is a pathway pertinent to DNA replication and repair, cell cycle, maintenance of genomic integrity, RNA and protein biosynthesis
